Organism: Bos taurus
Source: Gene Ontology annotations
Aspect: biological process
Evidence codes: IEA electronic annotation; ISS sequence or structural similarity

Genes annotated directly (3):
- IL4 (interleukin 4): involved in, ISS
- MSH2 (mutS homolog 2): involved in, IEA
- PMS2 (PMS1 homolog 2, mismatch repair system component): involved in, IEA

GO term: positive regulation of isotype switching to IgG isotypes
Any process that activates or increases the frequency, rate or extent of isotype switching to IgG isotypes.
Identifier: GO:0048304
Synonyms: positive regulation of class switch recombination to IgG isotypes; positive regulation of class switching to IgG isotypes; positive regulation of isotype switch recombination to IgG isotypes; up regulation of isotype switching to IgG isotypes; up-regulation of isotype switching to IgG isotypes; upregulation of isotype switching to IgG isotypes
Parent terms: is a positive regulation of isotype switching; is a regulation of isotype switching to IgG isotypes
Regulates: positively regulates isotype switching to IgG isotypes
